amide biosynthetic process
Mus musculus, miEAA, miRPathDB GO Biological process mature

microRNAs (7):
mmu-miR-125b-2-3p, mmu-miR-151-5p, mmu-miR-1936, mmu-miR-196b-5p, mmu-miR-3080-3p, mmu-miR-653-5p, mmu-miR-697
